# Myelomonocytic Leukemia

Organism: Homo sapiens
Source: Harmonizome dataset DisGeNET Gene-Disease Associations
Set type: disease
Association: gene-disease associations curated from genetic association studies
Measurement: genetic association by data aggregation from genome-wide association and other genetic association studies

Genes (36):
SETBP1, MEF2C, MAGED4, ALK, NRAS, MCL1, RUNX1, CCR7, E2F1, PDGFB, IRF8, CSF3R, LGSN, SRF, CDKN3, MLLT10, A2M, PTPN11, F3, IL6, TNF, MAGED4B, MECOM, OTC, RUNX1T1,
TP53, CBL, NGFR, CSF3, CDKN1A, MAGEA1, ARHGAP26, SCN4A, KMT2A, SLC12A9, AIRE

Link: https://www.disgenet.org/browser/0/1/0/C0027019
